Transcription factor: GTF2IRD2B (GTF2I repeat domain containing 2B)
Species: Homo sapiens
Database: ChEA3 tissue library, upper GI
Content: genes co-expressed with the factor in samples of this tissue

Co-expressed genes (300):
ZNF506, CFLAR, IL6ST, BICRAL, CCDC80, SMAD2, PDE4DIP, ACOT11, SYTL2, TNS2, ABCA9, RP11-124L9.2, TBC1D29P, C7, PEAK1, CDC42BPA, ZNF37BP, STARD9, SCN7A, SZT2, ZNF519, FHL1, KCNB1, ANKRD7, DNM1P51,
RP11-248C1.3, MGRN1, RRN3P2, ZNF554, ZNF562, MYO9A, CREB3L1, DCHS1, ATP9B, ABCC9, XAF1, ATM, PRICKLE2, SYNJ2BP, SULT1B1, TAOK1, MDM4, LIFR, PLPP3, ST3GAL2, SENP6, DDX6, ABCC6P1, AP000769.1, KIAA1328,
PGM5, ZNF280D, ADAMTS4, CCDC125, ERVMER34-1, GBP4, SNTB1, ZNF154, TBC1D1, TIMP3, TRIM73, PHLDB1, SMTN, FAM228B, TNNI3K, IMMP2L, C2CD3, NR3C1, ITGA1, ERVW-1, MCF2L2, CNST, CNOT2, SMIM31, FTCD,
EFCAB8, TPTEP1, KPNA6, RP11-536C10.3, PPP1R12B, CRX, VGLL3, ARHGEF17, ARHGEF12, CLIC4, DPY19L3, AKAP13, RPAP2, DDR2, CHFR, PDE5A, VPS13B, ITPR1, PBX1, FAM241A, TFPI, TPCN2, SMG1, INTS6, NOPCHAP1,
ZNF587, ANKRD40, B4GALNT2, SRGAP2C, AGO3, SNX13, RP11-568K15.1, COL4A4, TSPAN11, RASA4, ASH1L, TPM1, RP1-302G2.5, PHF24, TXNIP, TRIM56, ACADSB, TTC7B, ZNF521, DENND4A, C4B, SAMD4A, PHF3, PDE3A, ZNG1A,
ADCY6, LCOR, TMEM167B, GNRHR2, IGFN1, GIMAP6, MINDY4, ANXA6, SOD2, ZNF525, RP11-289A15.1, SGCD, LCTL, POGZ, DST, FAT3, ASB2, LTBP1, COX7BP1, IGSF1, CECR7, RP11-680E19.1, CDH15, PDGFRA, RNF103,
SIK3, LPP, ZNF486, KCTD12, SMARCA2, AC013461.1, ADAM32, PCDHGA4, ARSD, IL33R, NRP2, CALCOCO2, C15orf40, UGGT2, MIPOL1, REV1, VCAN, CCND2, FBXO15, LIMD1, ENPP1, COL12A1, ZNF785, IGHVII-30-43, AC010731.4,
AC069154.4, PTPRJ, ADAM19, HNRNPA1P54, VENTXP7, CNN1, DMD, ZNF264, SEC14L6, ARRDC4, TPRXL, SLC5A10, RAPGEF2, KRT18P57, RP11-478B9.2, FRK, H2AC20, KLRD1, CIDEC, SLC12A2, CPQ, RP11-795F19.5, RP11-307I2.1, NID1, SLMAP,
COQ8A, PAPLN, ZNF480, PARP15, FAM221A, CCDC144BP, DGLUCY, ZFYVE26, NPR1, MIA3, SUMF1, LRCH1, APBB2, LAMA4, KPNA5, ZBTB37, AC136612.1, NWD1, FLNC, GNB4, USP54, MAGI1, TRIM69, GCSHP2, HIPK3,
ABRAXAS1, CACNB2, HERC1, CSPG4P12, CTD-2007H13.1, INTU, DES, SYNE1, ZNF114, CLN5, PLIN4, RP11-644F5.10, AL132640.1, SMG1P1, ZNF37A, COL8A1, ADAMTSL1, PGM5P2, SCAND2P, ACACB, SCD5, MICA, DOCK7, SPPL2A, ZNF432,
HYDIN2, PODN, DOP1B, AC010412.1, AC022405.1, FKBP9P1, RGPD6, MAN1A1, EFR3B, ATXN3, OR13C5, TTC17, LAMA2, ANKRD20A8P, OR10D1P, C2orf92, VWA7, ZNF445, MXRA8, NOTCH2NLA, ANTXR2, AGMAT, PPP1R9A, LAT, NR1D2,
CACNB4, LRCH3, FREM2, SHPRH, ACTA2, ZNF440, F2RL3, MDM2, SCARB2, IZUMO2, SMAD5, ZNF124, KANK2, RPS27P27, FGD5P1, TMEM212, KRT18P47, MVP, AC007283.4, CACNA1D, ZNF761, MACF1, CHST12, WDR90, ACTN2
